Compound: PD086150
Species: Homo sapiens
Database: Probes & Drugs

Targets (24):
- LCK (LCK proto-oncogene, Src family tyrosine kinase): biochemical pActivity 6.0
- PKN2 (protein kinase N2): biochemical pActivity 5.8
- TGFBR2 (transforming growth factor beta receptor 2): biochemical pActivity 5.7
- PRKCB (protein kinase C beta): biochemical pActivity 5.96
- CDK5 (cyclin dependent kinase 5): biochemical pActivity 5.7
- CDK2 (cyclin dependent kinase 2): biochemical pActivity 5.89
- AURKA (aurora kinase A): biochemical pActivity 5.9
- SLK (STE20 like kinase): biochemical pActivity 5.5
- EPHA2 (EPH receptor A2): biochemical pActivity 5.5
- PRKCD (protein kinase C delta): biochemical pActivity 5.2
- CLK2 (CDC like kinase 2): biochemical pActivity 6.1
- CDK4 (cyclin dependent kinase 4): biochemical pActivity 5.77
- GSK3A (glycogen synthase kinase 3 alpha): biochemical pActivity 8.89
- DYRK1A (dual specificity tyrosine phosphorylation regulated kinase 1A): biochemical pActivity 5.2
- PIM1 (Pim-1 proto-oncogene, serine/threonine kinase): biochemical pActivity 6.1
- CAMK2D (calcium/calmodulin dependent protein kinase II delta): biochemical pActivity 5.2
- CLK4 (CDC like kinase 4): biochemical pActivity 6.5
- MAP4K4 (mitogen-activated protein kinase kinase kinase kinase 4): biochemical pActivity 5.5
- RPS6KA3 (ribosomal protein S6 kinase A3): biochemical pActivity 5.6
- CDK1 (cyclin dependent kinase 1): biochemical pActivity 6.0
- GSK3B (glycogen synthase kinase 3 beta): biochemical pActivity 8.89
- CAMK2G (calcium/calmodulin dependent protein kinase II gamma): biochemical pActivity 5.4
- PRKCG (protein kinase C gamma): biochemical pActivity 5.3
- MAP3K20 (mitogen-activated protein kinase kinase kinase 20): biochemical pActivity 4.87
